endophthalmitis
Mus musculus, Alliance of Genome Resources disease annotations

A globe disease that is characterized by inflammation of the inside of the eye.

Identifier: DOID:4692
Synonyms: endophthalmitides; infectious endophthalmitis; ophthalmia; ophthalmias
Parent terms: is a globe disease; is a Eye Infections
Evidence codes: IEA electronic annotation

Associated genes (4):
- Fas (Fas cell surface death receptor): marker via orthology, IEA based on Fas (Rno)
- Ifng (interferon gamma): marker via orthology, IEA based on Ifng (Rno)
- Il1b (interleukin 1 beta): marker via orthology, IEA based on Il1b (Rno)
- Tnf (tumor necrosis factor): marker via orthology, IEA based on Tnf (Rno)
